# benign familial infantile seizures 5

Organism: Rattus norvegicus
Source: Rat Genome Database disease ontology annotations
Evidence codes: ISO sequence orthology

A benign familial infantile epilepsy that is characterized by afebrile partial complex or generalized tonic-clonic seizures occurring between 3 and 12 months of age with a good response to medication and no neurologic sequelae and that has material basis in mutation in the SCN8A gene on chromosome 12q13.

Genes annotated directly (1):
- Scn8a (sodium voltage-gated channel alpha subunit 8): ISO from OMIM; ISO from ClinVar PMID:18414213

Identifier: DOID:0081118
Synonyms: benign familial infantile convulsions 5; BFIC5; BFIS5
Parent terms: is a autosomal dominant disease; is a benign familial infantile epilepsy
